Gene set: Negative Regulation Of The PI3K AKT Network
Species: Homo sapiens
Database: Enrichr library Reactome Pathways 2024
Set type: genes taking part in a curated pathway
Resource: https://reactome.org/download-data

Genes (118):
- AKT1 (AKT serine/threonine kinase 1)
- AKT2 (AKT serine/threonine kinase 2)
- AKT3 (AKT serine/threonine kinase 3)
- AREG (amphiregulin)
- BDNF (brain derived neurotrophic factor)
- BTC (betacellulin)
- CD19 (CD19 molecule)
- CD28 (CD28 molecule)
- CD80 (CD80 molecule)
- CD86 (CD86 molecule)
- EGF (epidermal growth factor)
- EGFR (epidermal growth factor receptor)
- EPGN (epithelial mitogen)
- ERBB2 (erb-b2 receptor tyrosine kinase 2)
- ERBB3 (erb-b2 receptor tyrosine kinase 3)
- ERBB4 (erb-b2 receptor tyrosine kinase 4)
- EREG (epiregulin)
- ESR1 (estrogen receptor 1)
- ESR2 (estrogen receptor 2)
- FGF1 (fibroblast growth factor 1)
- FGF10 (fibroblast growth factor 10)
- FGF16 (fibroblast growth factor 16)
- FGF17 (fibroblast growth factor 17)
- FGF18 (fibroblast growth factor 18)
- FGF19 (fibroblast growth factor 19)
- FGF2 (fibroblast growth factor 2)
- FGF20 (fibroblast growth factor 20)
- FGF22 (fibroblast growth factor 22)
- FGF23 (fibroblast growth factor 23)
- FGF3 (fibroblast growth factor 3)
- FGF4 (fibroblast growth factor 4)
- FGF5 (fibroblast growth factor 5)
- FGF6 (fibroblast growth factor 6)
- FGF7 (fibroblast growth factor 7)
- FGF8 (fibroblast growth factor 8)
- FGF9 (fibroblast growth factor 9)
- FGFR1 (fibroblast growth factor receptor 1)
- FGFR2 (fibroblast growth factor receptor 2)
- FGFR3 (fibroblast growth factor receptor 3)
- FGFR4 (fibroblast growth factor receptor 4)
- FLT3 (fms related receptor tyrosine kinase 3)
- FLT3LG (fms related receptor tyrosine kinase 3 ligand)
- FRS2 (fibroblast growth factor receptor substrate 2)
- FYN (FYN proto-oncogene, Src family tyrosine kinase)
- GAB1 (GRB2 associated binding protein 1)
- GAB2 (GRB2 associated binding protein 2)
- GRB2 (growth factor receptor bound protein 2)
- HBEGF (heparin binding EGF like growth factor)
- HGF (hepatocyte growth factor)
- ICOS (inducible T cell costimulator)
- IER3 (immediate early response 3)
- IL1RAP (interleukin 1 receptor accessory protein)
- IL33 (interleukin 33)
- IL33R (interleukin 33 receptor)
- INS (insulin)
- INSR (insulin receptor)
- IRAK1 (interleukin 1 receptor associated kinase 1)
- IRAK4 (interleukin 1 receptor associated kinase 4)
- IRS1 (insulin receptor substrate 1)
- IRS2 (insulin receptor substrate 2)
- KIT (KIT proto-oncogene, receptor tyrosine kinase)
- KITLG (KIT ligand)
- KL (klotho)
- KLB (klotho beta)
- LCK (LCK proto-oncogene, Src family tyrosine kinase)
- MAPK1 (mitogen-activated protein kinase 1)
- MAPK3 (mitogen-activated protein kinase 3)
- MET (MET proto-oncogene, receptor tyrosine kinase)
- MYD88 (MYD88 innate immune signal transduction adaptor)
- NRG1 (neuregulin 1)
- NRG2 (neuregulin 2)
- NRG3 (neuregulin 3)
- NRG4 (neuregulin 4)
- NTF3 (neurotrophin 3)
- NTF4 (neurotrophin 4)
- NTRK2 (neurotrophic receptor tyrosine kinase 2)
- NTRK3 (neurotrophic receptor tyrosine kinase 3)
- PDGFA (platelet derived growth factor subunit A)
- PDGFB (platelet derived growth factor subunit B)
- PDGFRA (platelet derived growth factor receptor alpha)
- PDGFRB (platelet derived growth factor receptor beta)
- PHLPP1 (PH domain and leucine rich repeat protein phosphatase 1)
- PHLPP2 (PH domain and leucine rich repeat protein phosphatase 2)
- PIK3AP1 (phosphoinositide-3-kinase adaptor protein 1)
- PIK3CA (phosphatidylinositol-4,5-bisphosphate 3-kinase catalytic subunit alpha)
- PIK3CB (phosphatidylinositol-4,5-bisphosphate 3-kinase catalytic subunit beta)
- PIK3CD (phosphatidylinositol-4,5-bisphosphate 3-kinase catalytic subunit delta)
- PIK3R1 (phosphoinositide-3-kinase regulatory subunit 1)
- PIK3R2 (phosphoinositide-3-kinase regulatory subunit 2)
- PIK3R3 (phosphoinositide-3-kinase regulatory subunit 3)
- PIP4K2A (phosphatidylinositol-5-phosphate 4-kinase type 2 alpha)
- PIP4K2B (phosphatidylinositol-5-phosphate 4-kinase type 2 beta)
- PIP4K2C (phosphatidylinositol-5-phosphate 4-kinase type 2 gamma)
- PIP5K1A (phosphatidylinositol-4-phosphate 5-kinase type 1 alpha)
- PIP5K1B (phosphatidylinositol-4-phosphate 5-kinase type 1 beta)
- PIP5K1C (phosphatidylinositol-4-phosphate 5-kinase type 1 gamma)
- PPP2CA (protein phosphatase 2 catalytic subunit alpha)
- PPP2CB (protein phosphatase 2 catalytic subunit beta)
- PPP2R1A (protein phosphatase 2 scaffold subunit Aalpha)
- PPP2R1B (protein phosphatase 2 scaffold subunit Abeta)
- PPP2R5A (protein phosphatase 2 regulatory subunit B'alpha)
- PPP2R5B (protein phosphatase 2 regulatory subunit B'beta)
- PPP2R5C (protein phosphatase 2 regulatory subunit B'gamma)
- PPP2R5D (protein phosphatase 2 regulatory subunit B'delta)
- PPP2R5E (protein phosphatase 2 regulatory subunit B'epsilon)
- PTEN (phosphatase and tensin homolog)
- PTPN11 (protein tyrosine phosphatase non-receptor type 11)
- RAC1 (Rac family small GTPase 1)
- RAC2 (Rac family small GTPase 2)
- RHOG (ras homolog family member G)
- SRC (SRC proto-oncogene, non-receptor tyrosine kinase)
- STRN (striatin)
- TGFA (transforming growth factor alpha)
- THEM4 (thioesterase superfamily member 4)
- TRAF6 (TNF receptor associated factor 6)
- TRAT1 (T cell receptor associated transmembrane adaptor 1)
- TRIB3 (tribbles pseudokinase 3)
- VAV1 (vav guanine nucleotide exchange factor 1)
